GO term: cellular response to dexamethasone stimulus
Species: Macaca mulatta
Database: Gene Ontology annotations
Description: Any process that results in a change in state or activity of a cell (in terms of movement, secretion, enzyme production, gene expression, etc.) as a result of a dexamethasone stimulus.
Identifier: GO:0071549
Parent terms: is a cellular response to glucocorticoid stimulus; is a response to dexamethasone; is a cellular response to ketone
Aspect: biological process
Evidence codes: IBA biological aspect of ancestor; IEA electronic annotation

Genes annotated directly (5):
- CASP9 (caspase 9): involved in, IEA
- NR3C1 (nuclear receptor subfamily 3 group C member 1): involved in, IEA
- PCK1 (phosphoenolpyruvate carboxykinase 1): involved in, IBA
- PCK2 (phosphoenolpyruvate carboxykinase 2, mitochondrial): involved in, IBA
- TFAP4 (transcription factor AP-4): involved in, IEA
